GO term: tRNA dihydrouridine synthase activity
Species: Xenopus tropicalis
Database: Gene Ontology annotations
Description: Catalysis of the reaction: a 5,6-dihydrouridine in tRNA + NAD(P)+ = a uridine in tRNA + H+ + NAD(P)H.
Identifier: GO:0017150
Parent terms: is a RNA dihydrouridine synthase activity; is a catalytic activity, acting on a tRNA
Child terms with annotated genes: tRNA-dihydrouridine20 synthase activity (1); tRNA-dihydrouridine47 synthase activity (1); tRNA-dihydrouridine20a synthase activity (1)
Aspect: molecular function
Evidence codes: IBA biological aspect of ancestor; IEA electronic annotation

Genes annotated directly: enables, IEA; IBA (4):
dus3l dus4l dus2 dus1l
